Organism: Caenorhabditis elegans
Source: Gene Ontology annotations
Aspect: molecular function
Evidence codes: IPI physical interaction

Genes annotated directly (1):
- magi-1 (Guanylate kinase;Membrane-associated guanylate kinase, WW and PDZ domain-containing protein 2;PDZ domain-containing protein): enables, IPI with glr-2 PMID:19242552

Further genes annotated to more specific terms (2):
- shn-1 (Protein shank)
- usp-46 (Ubiquitin carboxyl-terminal hydrolase 46)

GO term: glutamate receptor binding
Binding to a glutamate receptor.
Identifier: GO:0035254
Parent terms: is a signaling receptor binding
Child terms with annotated genes: ionotropic glutamate receptor binding (2)
